Organism: Homo sapiens
Source: Orphanet rare diseases and associated genes

Associated genes (4):
- KRT5 (keratin 5): disease-causing germline mutation(s) (loss of function), PMID:16465624
- POFUT1 (protein O-fucosyltransferase 1): disease-causing germline mutation(s), PMID:23684010
- POGLUT1 (protein O-glucosyltransferase 1): disease-causing germline mutation(s), PMID:24387993
- PSENEN (presenilin enhancer, gamma-secretase subunit): disease-causing germline mutation(s), PMID:28287404

Disease: Dowling-Degos disease
A rare, genetic, hyperpigmentation of the skin disease characterized by adulthood-onset of reticular, reddish-brown to dark-brown, macular and/or comedone-like, hyperkeratotic papules with hypopigmented macules, predominantly affecting flexural areas and, on occasion, progressing to involve trunk and acral regions. Histologically, epidermal acanthosis, thin, branch-like, rete ridges, and a tendency for acantholysis and pigmentary incontinence is observed.
Identifier: ORPHA:79145
Parent terms: is a Disorder of fucoglycosan synthesis; is a Congenital disorder of glycosylation with skin involvement; is a Genetic hyperpigmentation of the skin; is a Hyperpigmentation of the skin
